Factor: NR2F6 (nuclear receptor subfamily 2 group F member 6)
Organism: Homo sapiens
Source: ChIP-Atlas target genes
Method: ChIP-seq peaks within 5 kb of the transcription start site, averaged over public experiments; at most 1,000 genes are listed

Genes ranked by mean peak score (1000):
NOXO1 GFER NFE2 WDR18 AHDC1 ZBTB39 DUS1L FASTKD1 RBKS BABAM2 SKIC2 NELFE LASP1 SLC45A4 NOL7 NRCAM TRMT2A RANBP1 PMPCB VAMP5 MTRNR2L1 CETP TWF2 TRIM46 TMEM9
FBXO46 SMARCD2 SLC6A12 LOC102724265 SPDEF CIBAR2 B4GALT1 BAIAP2 LIN28B MTRNR2L2 MSH3 DHFR ACBD3 NPAS4 NEK3 TAF6L P2RX6 WDR7 LMNA MEX3A ANKRD28 MRPS28 H1-0 GCAT ATP11A
HUS1 ARHGAP40 APOC3 MRPL4 CNOT2 ARHGAP45 TAF2 APOB GMNN TMC7 CACNA1D PHF10 VWA1 NEK2 CCL16 ITFG2 CALML3 TRIM25 KDM6B NRM CSF3R MCUR1 CATSPER3 ARNT ZNF219
UGT1A1 ZNF48 SEPTIN1 PLIN4 CARHSP1 BAZ1B CX3CL1 SOAT2 IL1R1 FST ATP5MC3 TBC1D22A SEC24C SELENOI ADGRF3 SLC39A7 RXRB SH3YL1 ACP1 PSPN ALKBH7 ORMDL3 VTN SARM1 ITPK1
NDUFS6 MRPL36 GSDMD ZNF512B CCNL2 U2SURP MRPS30 F2 TOMM40 SHFL DNAJB3P TLCD4-RWDD3 TLCD4 NR2F6 WTAP SOD2 NR2C1 ESRRA SKIDA1 AGT MTRNR2L8 CREB3L1 PCK1 OGFR ATP2B2
ETFB FRG2C CCNT2 LCAT SNRPA ACTMAP SRSF6 SLC26A1 CRNKL1 CFAP61 CYP4V2 SRCAP LOC730183 ZFAND2A XKR7 SLC25A6 CDKN1A PAH MAFG ALDH4A1 RNF139 RHOQ ATP6V1E2 THOP1 SGTA
SCAP YIF1B KCNK6 NQO1 TDRD10 CCN2 SZT2 MED8 SERPINE1 NSUN5 NDUFS1 EEF1B2 PIGV TBC1D8 SYNPO UNC13D TIMCC AURKB SLC16A5 NYX SDHAF1 PRR3 GNL1 IQSEC3 HNMT
CORO2A TCIRG1 PRPF4 CDC26 CYP26A1 TMED10 CCDC71 CHRNA4 ZNF710 RHBG PAK4 CCDC38 AMDHD1 TNNC1 NISCH FURIN ZNF446 SRI VPS54 B4GALT4 CCDC146 SHPRH HPD USP37 CNOT9
SPINK1 ASXL1 FCHO2 PIM2 GPC6 CCRL2 SLC29A4 CORO1A C3 PTK2B SPDYE14 SPDYE10 PTPN23 PHACTR2 MED1 NQO2 PPM1H FBXO31 TMEM248 DCHS1 ZGPAT FETUB ARFRP1 SLC25A19 KMT5A
C11orf86 ZSWIM3 SPATA25 NEURL2 CTSA ACOT8 AGPS GATD3B GATD3 PAM16 TMEM181 RCAN1 FABP1 ARG1 RNF144A ARMC5 MYADM MYBPC3 TTI1 RPRD1B ACP4 ZNF44 CEBPB MFSD8 ABHD18
ARSB GCLC BAG6 APOM SH2B1 PPP6R3 DBP TRAPPC10 FGG TOMM70 LNP1 NEU1 TRAPPC14 EZR BHLHA15 BCL2L1 RRBP1 MST1 BSDC1 LIN28A CPB2 HAGH FAHD1 LCK FAM167B
RLN3 RFX1 ACSL1 MGST2 PDE4C APOA1 TMCO6 MLANA HIPK1 NKX1-1 GLDN RGS3 C8A POLD3 TRAF7 CLDN14 SRC NUDT8 MIDN STK11 PDE8A CCDC174 NDST1 CXXC5 PCYT2
BCR ZBTB40 RPL34 ZSWIM8 RHBDD1 CHCHD1 ARL8A HOXC10 SLC22A31 INSM2 IQUB DLC1 CCDC8 SERPINA12 MLLT6 SERPINA11 AMBP DUX4 DAGLB C6orf47 RPL27 EDARADD ITIH2 LOC105372440 DGCR8
LARS1 PPP1R12B SEMA4G NIPAL2 TLDC2 LRCOL1 TRIP10 GPR108 ZPR1 APOA5 LIN54 PRICKLE4 FRS3 CCDC59 LINC02908 ABCA2 SIPA1 UPF3A AP5S1 LMTK1 CAND1 ZNF747 IRS1 APOA4 HTR5A
TAF12 BCL11B AMDHD2 WDR90 HPN SCAMP4 ADAT3 DNAJC27 HSPA1L HSPA1A EPO PLXNB1 DUSP9 SPCS1 GLT8D1 COG2 SLC11A2 TOP2A MXRA8 NINJ2 CRKL BHLHE40 SLC6A19 RAB42 WDR74
PROC SLCO4A1 PRAP1 MRPS11 MRPL46 ASB2 DNMT3A FRMD5 FAM24A ZDHHC19 SLC25A15 UQCC6 PTP4A1 UACA TPRA1 CDK3 TMEM107 ATP5F1D RGN ZNF513 ZNF827 TMC8 TMC6 MEST RAB11FIP4
RAB17 MBL2 CYGB SMPD1 TRIP12 FBXO36 MAF VWA7 DNAJB1 THOC2 PTP4A2 LRMDA HSPA4 PRDM10 ATAT1 RTBDN FBXO30 ADRA1D RBM38 ZSWIM1 AHCY MOGAT3 ACSF3 SSTR5 NUDT15
SLC51A MBD6 DDIT3 CA5A TNFRSF19 VMO1 GLTPD2 SMIM19 SLC20A2 ELOA2 TCAF1 AK4 RPS3A CERS2 RBP5 AQP3 UBE2M CHMP2A CCDC120 SERINC2 SCYL1 B4GALT3 PUS1 L1CAM GSN
ALLC SLC25A51 INTS9 HMBOX1 TMEM53 ARMH1 IQANK1 SACK1H MLXIPL IKZF4 ZDHHC4 PCNA CDS2 TBP PSMB1 TBC1D30 GNS CYP3A5 LMNB2 DHX8 DCP1A DGKD HMX3 A1BG SWI5
GOLGA2 INTS4 FAM3C GFOD1 GDF1 CERS1 CYB5R3 ZNF563 SACK1F DCBLD1 ARMH3 ELOVL6 LRRC75A STX18 HGD MCM2 ZNF764 MIDEAS RASAL3 TAX1BP1 SERPINB9 TSLIG2 BCAR1 FAM169A CASTOR2
TF SERPINB1 HBM CDKN2D APBA2 GPATCH8 PORCN LRRC61 BOLA3 RNF208 PNISR KRI1 SMIM11B SMIM11 COQ7 KLHDC10 UBR4 SLC37A4 ABCC10 N4BP2L1 SMARCA5 OXCT2 TRIM40 BCAT2 ACADM
POLD4 ZNF3 PLTP CLUH ZC3H11A ZBED6 C5AR1 SAP18 PACSIN2 ZNF595 SERPIND1 RXRA RELT SNRPF SFXN4 FGB APOC1 MC1R CALR3 C19orf44 UMPS SBK3 CS URGCP-MRPS24 URGCP
PJA2 PROZ CBS AIFM2 RFC5 PKP4 CCDC148 PPCDC SOCS3 LMBRD1 DPEP3 CELA1 EHMT1 DDIT4 MOV10L1 CRB2 ATP5MGL SEPTIN9 DMAP1 SLC20A1 FAM13A IBTK STOML2 PTGS1 ABHD16B
SPAG8 HINT2 SLC75A1 IST1 IDH1 CELSR3 MANBAL ZNF165 POLDIP3 CCDC90B EFNA2 TMEM183A LRP1 ATG2A SQSTM1 DNAJA2 SECTM1 CYTH1 ZFHX3 GCNT1 CCL19 TET2 RPS6KA1 TNPO1 OPRL1
RREB1 SHF SYF2 MED9 RNF103-CHMP3 RMND5A TRPM1 SASS6 ZNF362 HIKESHI FRG2 PXMP4 PUF60 CRYBG2 AIG1 TATDN3 NSL1 C4BPB ATF7IP ELMO1 NUBP1 WFIKKN1 LPIN1 ST6GALNAC6 H4C3
H1-6 EXOC3L4 AP1M1 NPC1 CPE NR0B2 ERBB3 ADAMTS14 RGPD1 ALDH3A2 DUSP13B RPS8 ARFGEF2 PDGFB TMEM74B COX7A2 BCKDK CREB3L3 LAMB2 UTP14C GNA11 PARP15 EPHX1 PHC2 CRK
NCS1 ZNF787 FADS3 AGO1 PDPK1 NELFA ANXA4 IL15RA POLR3H ZMYND8 ARRB1 TIMM13 HAL PLEKHG3 TST MPST MARCHF2 ABCG2 IRF9 RGPD2 GLRA1 IL17RB CHDH NEK4 ITIH1
SPRING1 RNFT2 LKAAEAR1 CATIP NDUFS7 IFNGR1 GSTP1 UPP1 PPIL2 C20orf204 MSANTD4 CDK11A NR1I3 DCDC2 DOK4 SLC51B SDCBP2 TBX6 GOLGA4 NIN SH3GL1 CHAF1A FOXP1 BBC3 ETV4
COLEC11 NBR1 C16orf86 REEP4 TMEM101 GNA12 CCNC INHBE CASD1 MRPL2 MPC1 KLC4 NCLN PHAF1 SNAPC2 ALDOB REXO4 ADAMTS13 RAB37 CYB5R4 NEDD9 LAMTOR5 SNX33 RIT1 NBPF1
IL17B AGPAT3 RNF126 MIEN1 PHF14 FRA10AC1 TENT4B GPT2 IER3 FLOT1 SLFN14 NR2C2 NLRC4 PRMT1 RBFOX2 CSRP1 TRIM44 ITGAE SLC25A45 RBM7 FRMD8 C11orf71 SH3PXD2A RNF121 LOC100133315
LDB1 NRL PPP1R27 MCRIP1 ACY1 PLLP IKBKG G6PD MPZ SLC12A9 IGDCC3 EPHB4 ENTPD5 CPT1A BBOF1 NEDD4L MFSD12 SCMH1 PIKFYVE SNAP25 SDHB KLRC3 IFIT1B FTL GANAB
ANKRD27 TMIGD1 CLSPN MOGAT1 SPR SLC27A5 ZGLP1 KLF12 EPS8L2 DEAF1 COG7 LEFTY1 REEP6 PCSK4 AXIN2 PHB2 MRPL34 DDA1 STAT2 SCAND1 MFAP3L APOF PUS10 TRAPPC6B PNN
GPT DCAF11 ADAP1 HOXA3 CEMP1 SDSL OPA1 DDC SOWAHD CSK EXD1 CHP1 NDUFB7 DNM1 CIZ1 PIPOX SLC7A5 SLC33A2 NUP50 SEBOX SPATS1 SCNM1 LYSMD1 RTKN CPT1B
CHKB ZNF217 DNAJC11 RYBP SMIM12 IL11RA TNS3 SMARCA1 SPG7 CCDC43 NFIL3 CFB ACTR3C NDE1 MARF1 DECR2 ADGRG3 ACTL7B TTI2 SHBG PLEKHA7 HASPIN TANK UAP1 IRF2BP2
FNDC3A PTCRA BRI3 CHD9 SKP2 LMBRD2 VILL NFILZ MOCS1 LIM2 RNF113B PYM1 DGKA CCL20 CDC34 PALM3 ZCWPW2 SAT2 AZI2 FAM89B EHBP1L1 PRPF40A ARL6IP6 VIL1 FAM107B
S100A16 TIMMDC1 SYNE3 ARHGAP4 SMG6 LOX U2AF2 LDLRAD1 SLC25A35 RANGRF RPGRIP1 CYSRT1 PTTG2 ARCN1 FAM194C TNNI2 MIPOL1 NR1D1 GPR171 SUSD6 PLD2 ERBB2 FKBP5 APOE EPHA10
CPLX2 PHETA1 NAT8 BDH1 WDR12 IL13RA1 CARF ADCY10 CYBA FBXO43 MTIF2 PEX13 TCAP PNMT KBTBD2 CCDC57 KCNAB2 DENND4B CAPS TNS2 TUBA3E HSCB PABPC1 ZG16 ITIH3
GPR42 AAK1 NAPSA NRTN PPP1R14D SRP14 MRPS17 IL5 INPP5B RTN4 EFNA1 CPPED1 SIRT4 EPB41L1 ZBED10P ANGPTL8 ZNF76 TNFRSF12A THOC6 HCFC1R1 CLDN6 PITPNM2 PIGC PERP FARP1
CCNP ZNRD2 IGSF23 CCDC6 AIM2 EPS15 CHRDL2 SLC27A3 CCL24 ASAP3 SYNGR4 KTI12 RGS19 RBBP5 MAPK13 GDF7 MPV17L2 TUBA3D MUC5B SLC9A5 FHOD1 SLC47A1 CRLF1 ALDOA SMIM41
SLCO2B1 MMP15 TGFBR3L GSTO1 MAT2B A2M KLC2 CHRM1 HDAC7 CSTF1 AURKA INTS10 NAALADL1 KIFC3 TELO2 PTX4 ST6GALNAC1 TSPAN3 IAPP GDAP1L1 FYB2 EBAG9 CD7 ESR1 AGMAT
